Phenotype: abnormal seminiferous tubule morphology
Species: Rattus norvegicus
Database: Rat Genome Database, Mammalian Phenotype annotations
Description: any structural anomaly of the tubules in the testes where spermatogenesis occurs
Identifier: MP:0002216
Synonyms: abnormal seminiferous tubules morphology
Parent terms: is a abnormal testis morphology
Child terms with annotated genes: seminiferous tubule degeneration (1); abnormal seminiferous tubule size (2); abnormal seminiferous tubule epithelium morphology (1)

Genes whose perturbation gives this phenotype (1):
- Atm (ATM serine/threonine kinase): PMID:27895165; PMID:28007901

Further genes annotated to more specific terms (2):
- Tp53 (tumor protein p53)
- Wwox (WW domain-containing oxidoreductase)
